Organism: Homo sapiens
Source: Harmonizome dataset Pathway Commons Protein-Protein Interactions
Set type: interacting protein
Association: protein-protein associations from low-throughput or high-throughput protein-protein interaction data
Measurement: association by data aggregation

Genes (5):
HNF1A, NHERF1, RRP1B, PDZK1, CAV3

Gene list: SLC22A11
solute carrier family 22 (organic anion/urate transporter), member 11. The protein encoded by this gene is involved in the sodium-independent transport and excretion of organic anions, some of which are potentially toxic. The encoded protein is an integral membrane protein and is found mainly in the kidney and in the placenta, where it may act to prevent potentially harmful organic anions from reaching the fetus. Alternative splicing results in multiple transcript variants. [provided by RefSeq, Apr 2015] (NCBI Entrez Gene Database, 55867)
Link: http://www.ncbi.nlm.nih.gov/gene/55867
